GO term: positive regulation of osteoclast proliferation
Species: Canis lupus familiaris
Database: Gene Ontology annotations
Description: Any process that increases the rate, frequency, or extent of the multiplication or reproduction of osteoclasts, resulting in the expansion of an osteoclast cell population.
Identifier: GO:0090290
Parent terms: is a positive regulation of leukocyte proliferation; is a regulation of osteoclast proliferation
Regulates: positively regulates osteoclast proliferation
Aspect: biological process
Evidence codes: IEA electronic annotation

Genes annotated directly (2):
- NMBR (neuromedin B receptor): involved in, IEA
- OCSTAMP (osteoclast stimulatory transmembrane protein): involved in, IEA
